Curated gene-disease associations, DisGeNET
Organism: Homo sapiens

COMBINED OXIDATIVE PHOSPHORYLATION DEFICIENCY 24: NARS2
COMBINED OXIDATIVE PHOSPHORYLATION DEFICIENCY 25: MARS2
COMBINED OXIDATIVE PHOSPHORYLATION DEFICIENCY 26: TRMT5
COMBINED OXIDATIVE PHOSPHORYLATION DEFICIENCY 27: CARS2
COMBINED OXIDATIVE PHOSPHORYLATION DEFICIENCY 28: SLC25A26
COMBINED OXIDATIVE PHOSPHORYLATION DEFICIENCY 29: TXN2
COMBINED OXIDATIVE PHOSPHORYLATION DEFICIENCY 30: TRMT10C
COMBINED OXIDATIVE PHOSPHORYLATION DEFICIENCY 31: MIPEP
COMBINED OXIDATIVE PHOSPHORYLATION DEFICIENCY 32: MRPS34
COMBINED OXIDATIVE PHOSPHORYLATION DEFICIENCY 33: C1QBP
COMBINED OXIDATIVE PHOSPHORYLATION DEFICIENCY 34: MRPS7
COMBINED OXIDATIVE PHOSPHORYLATION DEFICIENCY 35: TRIT1
COMBINED OXIDATIVE PHOSPHORYLATION DEFICIENCY 36: MRPS2
COMBINED OXIDATIVE PHOSPHORYLATION DEFICIENCY 6: AIFM1
COMBINED OXIDATIVE PHOSPHORYLATION DEFICIENCY 7: C12orf65
COMBINED OXIDATIVE PHOSPHORYLATION DEFICIENCY 8: AARS2
COMBINED OXIDATIVE PHOSPHORYLATION DEFICIENCY 9: MRPL3
COMPLEMENT COMPONENT 2 DEFICIENCY: C2
COMPLEMENT COMPONENT 3 DEFICIENCY, AUTOSOMAL RECESSIVE: C3
COMPLEMENT COMPONENT 8 DEFICIENCY, TYPE I: C8A
COMPLEMENT COMPONENT 8 DEFICIENCY, TYPE II: C8B
COMPLEMENT FACTOR B DEFICIENCY: CFB
COMPLEMENT HYPERACTIVATION, ANGIOPATHIC THROMBOSIS, AND PROTEIN-LOSING ENTEROPATHY: CD55
CONE DYSTROPHY 3 (disorder): GUCA1A, KCNV2
CONE DYSTROPHY 4 (disorder): PDE6C
CONE-ROD DYSTROPHY 10: SEMA4A
CONE-ROD DYSTROPHY 12 (disorder): PROM1
CONE-ROD DYSTROPHY 15: CDHR1
CONE-ROD DYSTROPHY 16: C8orf37
CONE-ROD DYSTROPHY 18: RAB28
CONE-ROD DYSTROPHY 19: TTLL5
CONE-ROD DYSTROPHY 20: POC1B
CONE-ROD DYSTROPHY 3 (disorder): ABCA4
CONE-ROD DYSTROPHY 9: ADAM9
CONE-ROD DYSTROPHY AND HEARING LOSS: CEP78
CONE-ROD DYSTROPHY, AIPL1-RELATED (disorder): AIPL1
CONE-ROD DYSTROPHY, X-LINKED, 1: RPGR
CONE-ROD DYSTROPHY, X-LINKED, 3: CACNA1F
CONGENITAL ANOMALIES OF KIDNEY AND URINARY TRACT SYNDROME WITH OR WITHOUT HEARING LOSS, ABNORMAL EARS, OR DEVELOPMENTAL DELAY: PBX1
CONGENITAL CATARACTS, HEARING LOSS, AND NEURODEGENERATION: SLC33A1
